Gene set: Methylmalonic aciduria cblA type
Species: Homo sapiens
Database: Enrichr library Rare Diseases AutoRIF ARCHS4 Predictions
Set type: genes associated with a disease
Resource: https://amp.pharm.mssm.edu/geneshot/

Genes (200):
A1BG, A1CF, A2M, ABCB11, ABCB4, ABCC2, ABCC6, ABCG5, ABCG8, ACADSB, ACOT12, ACOX2, ACSM2A, ACSM2B, ACSM5, ADH1A, ADH1B, ADH4, ADH6, AFM, AGFG2, AGT, AGXT, AGXT2, AHSG,
AKR1C4, ALB, ALDH1L1, ALDH4A1, AMBP, ANG, ANGPTL3, AOX1, APCS, APOA2, APOA5, APOB, APOC1, APOC2, APOC3, APOC4-APOC2, APOF, APOH, APOM, ARG1, ASGR1, ASGR2, BAAT, BHMT2, C1S,
C2, C3P1, C4A, C4B, C4BPA, C4BPB, C4B_2, C5, C6, C8A, C8B, C9, CFB, CFH, CFHR1, CFHR2, CFHR3, CFHR4, CFHR5, CFI, CP, CPB2, CPN2, CYP2A6, CYP2C8,
CYP2C9, CYP2D6, CYP2E1, CYP4A11, CYP4A22, CYP4F2, CYP8B1, DMGDH, DPYS, EHHADH, ENTPD5, EPHX1, F10, F11, F13B, F2, F5, F7, F9, FGA, FGB, FGG, FGL1, FMO3, FMO5,
FTCD, G6PC1, GBP7, GC, GCKR, GJB1, GLYAT, GLYATL1, GNMT, GYS2, HAO1, HAO2, HGD, HGFAC, HNF4A, HNMT, HP, HPD, HPN, HPR, HPX, HRG, HSD17B6, HYAL1, IGFBP1,
INHBC, ITIH1, ITIH2, ITIH3, ITIH4, KNG1, MASP2, MAT1A, MBL2, MLXIPL, MST1, MST1P2, MTND4P20, NR1H4, OBP2A, ORM1, ORM2, OTC, PAH, PIPOX, PLG, PLGLB2, PON1, PROC, PRODH2,
PROS1, RBP4, RDH16, RGN, RNASE4, RNF128, RP11-407N17.3, RP11-903H12.5, RP4-608O15.3, SAA4, SARDH, SEC16B, SEMA4G, SERPINA1, SERPINA10, SERPINA11, SERPINA3, SERPINA4, SERPINA5, SERPINA7, SERPINC1, SERPIND1, SERPINF2, SLC10A1, SLC13A5,
SLC22A1, SLC22A7, SLC2A2, SLC38A3, SLC38A4, SLC39A14, SLCO1B1, SMLR1, SULT2A1, TAT, TDO2, TF, TM4SF5, TMEM176B, TMPRSS6, TMT1A, UGT1A1, UGT1A4, UGT2B10, UGT2B15, UGT2B27P, UGT2B4, UGT2B7, UROC1, VTN
